Gene set: Abidi X-linked mental retardation syndrome
Species: Homo sapiens
Database: Enrichr library Rare Diseases AutoRIF Gene Lists
Set type: genes associated with a disease
Resource: https://amp.pharm.mssm.edu/geneshot/

Genes (14):
HUWE1 CDC42 RPS6KA3 ATRX KIT MARCO PQBP1 ATR RHO CASK ARHGEF1 ARHGEF9 PHF8 KCNN2
